proline dehydrogenase activity
Drosophila melanogaster, Gene Ontology annotations

Catalysis of the reaction: L-proline + a quinone = (S)-1-pyrroline-5-carboxylate + a quinol + H+.

Identifier: GO:0004657
Synonyms: proline oxidase activity
Parent terms: is a oxidoreductase activity, acting on the CH-NH group of donors, quinone or similar compound as acceptor
Aspect: molecular function
Evidence codes: IBA biological aspect of ancestor; IEA electronic annotation; IMP mutant phenotype

Genes annotated directly (1):
- slgA (sluggish A): enables, IMP PMID:8096642; IEA; IBA
